# cardioblast migration to the midline involved in heart field formation

Organism: Danio rerio
Source: Gene Ontology annotations
Aspect: biological process
Evidence codes: IMP mutant phenotype

The orderly movement of a cardioblast toward the midline to form the heart field. A cardioblast is a cardiac precursor cell. It is a cell that has been committed to a cardiac fate, but will undergo more cell division rather than terminally differentiating.

Genes annotated directly (1):
- tdgf1 (teratocarcinoma-derived growth factor 1): acts upstream of or within, IMP PMID:23860396

Further genes annotated to more specific terms (3):
- pdgfaa (platelet-derived growth factor alpha polypeptide a)
- pdgfra (platelet-derived growth factor receptor, alpha polypeptide)
- vegfaa (vascular endothelial growth factor Aa)

Identifier: GO:0060975
Synonyms: cardiac progenitor cell midline migration; cardioblast midline convergence
Parent terms: is a cardioblast migration; is a cell migration to the midline involved in heart development; part of convergent extension involved in organogenesis
Child terms with annotated genes: cardiac muscle progenitor cell migration to the midline involved in heart field formation (2); endocardial progenitor cell migration to the midline involved in heart field formation (1)
